# non-ribosomal peptide synthetase activity

Organism: Aspergillus nidulans FGSC A4
Source: Gene Ontology annotations
Aspect: molecular function
Evidence codes: IDA direct assay

Catalysis of a multistep reaction that produce non-ribosomal peptides. The key chain-building reaction, a C-N bond-forming reaction, involves the generation of the characteristic peptide bond by nucleophilic attack of the amino group of an amino-acyl donor unit covalently bound to a downstream peptidyl carrier protein module (amino acyl-S-PCP) on the acyl group of an upstream electrophilic acyl- or peptidyl acyl-S-PCP chain, catalyzed by a condensation (C) domain. Supplementing these core chain-elongation domains are variable numbers of auxiliary domains that are responsible for modification of the growing polypeptide chain by a small set of iterated reactions including epimerization, N-methylation, and heterocyclization.

Genes annotated directly (1):
- tdiA: enables, IDA (part of terrequinone A biosynthetic process; has input 3-(indol-3-yl)pyruvate) PMID:17704773

Further genes annotated to more specific terms (1):
- ANIA_10284 (glutathione synthase)

Identifier: GO:1904091
Synonyms: peptidyl carrier protein activity involved in nonribosomal peptide biosynthesis; peptidyl carrier protein activity involved in nonribosomal peptide biosynthetic process
Parent terms: is a catalytic activity
Child terms with annotated genes: glutathione synthase activity (1)
